GO term: ER to Golgi ceramide transport
Species: Homo sapiens
Database: Gene Ontology annotations
Description: The directed movement of a ceramide from the endoplasmic reticulum (ER) to the Golgi. Ceramides are a class of lipid composed of sphingosine linked to a fatty acid.
Identifier: GO:0035621
Synonyms: endoplasmic reticulum to Golgi ceramide transport; ER to Golgi ceramide translocation; non-vesicular ceramide trafficking
Parent terms: is a intracellular lipid transport; is a ceramide transport
Aspect: biological process
Evidence codes: IBA biological aspect of ancestor; IDA direct assay; IEA electronic annotation; IGI genetic interaction; IMP mutant phenotype

Genes annotated directly (5):
- CERT1 (ceramide transporter 1): involved in, IGI with UniProtKB:Q6VVX2 PMID:14685229; IDA PMID:15596449; IMP PMID:18184806; IBA; 1 more
- PLEKHA8 (pleckstrin homology domain containing A8): involved in, IDA PMID:17687330; IBA
- PLEKHA8P1 (pleckstrin homology domain containing A8 pseudogene 1): involved in, IBA
- SGPP1 (sphingosine-1-phosphate phosphatase 1): involved in, IMP PMID:16782891
- VAPA (VAMP associated protein A): involved in, IDA PMID:34688657
